Organism: Mus musculus
Source: TFLink, small- and large-scale evidence

Targets (1):
- Sox9 (SRY (sex determining region Y)-box 9)

Transcription factor: Phf2 (PHD finger protein 2)
